CTC1
Homo sapiens, miEAA, miRTarBase mature

microRNAs (92):
hsa-miR-193b-3p, hsa-miR-7976, hsa-miR-92b-3p, hsa-miR-124-3p, hsa-miR-552-5p, hsa-miR-4745-3p, hsa-miR-5590-5p, hsa-miR-302d-5p, hsa-miR-4524b-3p, hsa-miR-6886-3p, hsa-miR-2909, hsa-miR-6880-3p, hsa-miR-6785-3p, hsa-miR-146b-3p, hsa-miR-5089-5p, hsa-miR-1539, hsa-miR-4733-3p, hsa-miR-610, hsa-miR-1976, hsa-miR-302b-5p, hsa-miR-554, hsa-miR-6817-5p, hsa-miR-26a-5p, hsa-miR-938, hsa-miR-22-3p,
hsa-let-7e-5p, hsa-miR-99a-5p, hsa-miR-3173-5p, hsa-miR-193a-3p, hsa-miR-6777-5p, hsa-miR-4446-3p, hsa-miR-769-5p, hsa-miR-29b-3p, hsa-miR-3185, hsa-miR-1246, hsa-miR-29c-3p, hsa-miR-181a-3p, hsa-miR-6840-3p, hsa-miR-212-5p, hsa-miR-6506-5p, hsa-miR-92a-3p, hsa-miR-3158-3p, hsa-miR-4749-5p, hsa-miR-5088-5p, hsa-miR-585-5p, hsa-miR-1538, hsa-miR-371b-3p, hsa-miR-4484, hsa-miR-331-3p, hsa-miR-4706,
hsa-miR-4479, hsa-miR-3175, hsa-miR-3167, hsa-miR-93-5p, hsa-miR-421, hsa-miR-6871-3p, hsa-miR-100-5p, hsa-miR-6889-5p, hsa-miR-29a-3p, hsa-miR-615-3p, hsa-miR-1290, hsa-miR-6799-3p, hsa-miR-18a-3p, hsa-miR-548an, hsa-miR-874-3p, hsa-miR-3692-3p, hsa-miR-6768-3p, hsa-miR-2277-5p, hsa-miR-106b-3p, hsa-miR-3188, hsa-miR-4757-3p, hsa-miR-25-3p, hsa-miR-4517, hsa-miR-3615, hsa-miR-93-3p,
hsa-miR-28-3p, hsa-miR-876-5p, hsa-miR-4637, hsa-miR-6776-3p, hsa-miR-181d-5p, hsa-miR-1296-5p, hsa-miR-6813-3p, hsa-miR-6752-3p, hsa-miR-5585-3p, hsa-miR-1266-3p, hsa-miR-3613-3p, hsa-miR-4305, hsa-miR-4769-3p, hsa-miR-5682, hsa-miR-652-3p, hsa-miR-7-1-3p, hsa-miR-619-5p
